GO term: 4-hydroxyphenylpyruvate dioxygenase activity
Species: Candida dubliniensis CD36
Database: Gene Ontology annotations
Description: Catalysis of the reaction: 4-hydroxyphenylpyruvate + O2 = homogentisate + CO2.
Identifier: GO:0003868
Parent terms: is a oxidoreductase activity, acting on single donors with incorporation of molecular oxygen, incorporation of two atoms of oxygen
Aspect: molecular function
Evidence codes: IEA electronic annotation

Genes annotated directly (1):
- CD36_20740 (uncharacterized protein): enables, IEA
